RAD21 (RAD21 cohesin complex component) (part 13 of 14)
Homo sapiens, GTRD 20.06

Method: at least one ChIP-seq meta-cluster of the factor in the promoter, -1000 to +100 bp from the transcription start site

Bound genes, continued:
CDKN1B, SAT2, CHMP3, ENSG00000270308, ITGB1BP2, ENSG00000233613, ENSG00000233025, ZNF527, ENSG00000272145, ENSG00000219201, LOC124902847, MIR635, BCL2L1, PDK1, FBF1, PLK1, AC093904.4, AL589684.1, AC073052.2, DUSP1, LINC01547, SEC63, ATP6V1C1, DAPK2, NYNRIN,
MIR4499, RPS24P12, AP001062.2, AL133279.2, CEDORA, HSPB6, SUCLG2-DT, ENSG00000231123, ENSG00000213328, CLN3, GARNL3, TM6SF2, C16orf86, WDR37, MTCYBP14, NEDD4, MIR3180-5, PROSER2-AS1, DSTYK, DSC3, ENSG00000124224, ENSG00000268266, NPTN, LOC124900362, MIDEAS-AS1,
ZNRF4, MIR1267, CNPY2, SEPTIN9, ULK1, ENSG00000278337, TENT4B, LINC01176, ENSG00000237864, CKAP2L, TSSC2, BBX, MIR573, MIEN1, BRPF3, ZNF318, BTNL3, RN7SL448P, MORN2, FOXH1, DNA2, AL049597.2, AC115619.1, ENSG00000280734, AL592430.2,
ATP23, MS4A6E, MIR3148, ANXA4, ENSG00000270610, ENSG00000275942, VCPKMT, AC019193.3, ABCB1, ETV3L, ENSG00000215483, AL080316.1, ENSG00000259020, ENSG00000206828, DNAJC16, ENSG00000259430, C14orf119, FXYD6, RAD18, GSDMB, ENSG00000237753, RGCC, ENSG00000278050, AL645939.4, RPL21P25,
ENSG00000217027, TNFRSF8, WDR13, AC105384.1, PRSS23, ENSG00000218350, LINC00302, AC130456.4, LINC02688, ENSG00000280916, ENSG00000281010, MIR30D, ENSG00000235497, ZNF787, PIK3R1, CDX2, PLAAT3, CD1C, FTX, RN7SL503P, AC087664.1, KRABD1-AS1, PPP1R10, INHBA-AS1, LINC02815,
ENSG00000270324, RN7SL675P, PRAME, SIRT2, NEURL1B, RAP2A, LOC102723971, ENSG00000256663, ENSG00000260908, MIR4319, ENSG00000253755, GAB1, OR11H5P, KRT8P50, GNG4, LINC00486, LYZL4, ENSG00000238048, IRX4-DT, WWC2-AS2, ENSG00000228801, TVP23B, RNU2-56P, DDIT4L, MIR7854,
SRPX, KIF3A, ENSG00000224334, PPM1J, ENSG00000236420, RPL12P12, RP9, UBE2Q2P1, THUMPD3-AS1, ENSG00000230980, LINC01235, BAG2, PNOC, RPL26P8, QRFPR, AC068790.5, MIR8081, CSGALNACT1-AS1, ENSG00000279555, MIR3199-1, ENSG00000229647, ENSG00000272436, ALG8, DUSP5, SCML4,
DPM3, AL138966.2, AL450306.1, LOC101927879, ELSPBP1, ECHDC1, ENSG00000236105, AC026470.2, SLC33A1, MT-TC, LOC101926956, TTLL11, ENSG00000251276, TRIM13, SPIRE1, ENSG00000280139, FGF12-AS2, POGLUT2, AC135782.2, ENSG00000242849, ZNF426-DT, ISG15, RPSAP40, AP002856.1, CACNG1,
ENSG00000250609, HSCB, AC009779.5, TAF4, ENSG00000233155, E2F3, TMEM252, FNDC8, ENSG00000233594, SNORA5C, FXYD1, RPL7AP4, PPP1R3F, PITPNA-AS1, LOC101927609, LRRC8C-DT, DNAJA1P1, LOC124903883, ENSG00000248538, LOC107984365, STMN1, AP003128.1, ZSCAN5A-AS1, CXCL17, ENSG00000270562,
AC124057.1, PLAC1, RNU7-151P, ENSG00000249808, AC115618.1, ENSG00000280136, FAM120AOS, ATP5PD, ENSG00000234383, ENSG00000255595, GLP1R, PFN4, ZNF560, ENSG00000271991, CRIPTO, FUT8, AC008543.5, SLC12A6, AC008808.2, ENSG00000178631, CCM2, VHL, AC004854.2, NBEAL1, CCSER2,
RPSAP46, SLC1A2, HNF1B, ENSG00000227610, ERLIN1, ARHGDIB, LRRC36, ENSG00000278638, AQP5, RPS28P5, CALM3, CEBPE, GNG12, ZSCAN5A, CDC42BPB, ENSG00000252410, ENSG00000260622, AC023830.3, ENSG00000218803, ARRDC3, TYRP1, ZNF300P1, AC025810.1, HNRNPU, LOC107984784,
RNF19A, LOC124904882, RN7SL44P, ENSG00000224669, PPHLN1, ENSG00000234282, MIR762HG, FBXL12, TPP1, PAIP2, LRRC8A, PAX5, SDSL, TFDP2, GRIN2C, VPS26A, ENSG00000271298, EIF2B5, CSF1R, GLE1, BRPF1, ENSG00000266989, ZNF443, AC006213.2, ENSG00000241661,
VASN, RAP1A, ENSG00000255267, PNKP, NGDN, AC007216.2, OR8B6P, DRAP1, TOP3B, MEA1, SEC11A, ARMC8P1, UBE3B, ZNF433-AS1, SCGB2A2, KLK9, ENSG00000283403, RABEP1, RANBP3L, PDGFA, ATOSA, CACNA1I, NEU4, RN7SL823P, CBLN3,
LINC01012, VSX2, LINC01089, AC010913.1, ACOT1, RN7SL213P, ZNF808, LINC02659, AC022511.1, PSORS1C1, ZC3H15, EPB41L1, ENSG00000239736, AC010999.1, LINC02392, LINC02724, ENSG00000249774, LTV1, ENSG00000234397, ACTR6, RN7SL43P, RAC3, RNU2-36P, HCFC1R1, ENSG00000229207,
AC090607.4, ENSG00000250519, MTMR8, TPTEP1, ENSG00000227737, ENSG00000235491, APLN, TMEM213, SDHBP1, ENSG00000260889, ATP6V1B1-AS1, ENSG00000237663, LOC105375297, PRANCR, KIAA2012-AS1, ENSG00000197536, ENSG00000235090, DBR1, PIRT, RPS21P5, SPTA1, VWFP1, FHL2, ENSG00000230618, RAF1,
MIR4636, AC016405.1, ENSG00000225302, AEN, ALDH5A1, GABRQ, ENSG00000258694, PRPF38B, ENSG00000259068, LOC124907890, HORMAD2-AS1, PDZD11, NAXD, AADACP1, PTPDC1, DYNC2H1, ENSG00000263293, AC239803.1, ALPI, AC025539.1, ENSG00000225398, RPS27P5, ZER1, TAT-AS1, C4orf51,
TNFSF9, AC012038.1, ARFIP2, RSRC1, LINC01449, RNF122, ARMCX6, VAT1, HYI, PECR, MRPS15, PATL1-DT, ARPC2, RNA5SP425, C22orf15, OVOL1, ENSG00000254273, DHDH, ZNF736, AP001330.1, LINC02499, ENSG00000261702, AC005046.1, CAPN15, ENSG00000229032,
HMX3, PI4K2A, DHRS12, JMJD8, LOC101927948, ENSG00000258071, IGFBP6, RN7SKP121, EIF2S2, ENSG00000261423, ASTN2-AS1, ENSG00000226954, ASPM, ENSG00000274755, MTCO1P5, ZNF123P, EP400P1, ENSG00000254124, RGS22, AC025271.4, C11orf96, NAA80, NIFK-AS1, AC096536.2, CFAP91,
RN7SL79P, ENSG00000275069, PCDHGA6, ADD3-AS1, LILRA1, PRKAB2, ENSG00000235786, EED, ENSG00000253606, CFAP47, DDX52, MPV17, AC008667.3, AC139887.1, ENSG00000232504, SELENOF, AC000035.1, AL355482.1, ST3GAL2, RNA5SP68, UBE2L3, RWDD3-DT, FAM149B1, AL033381.2, ZFP28,
AL133268.2, AC087190.1, ENSG00000224730, ENSG00000256282, ATP5IF1, AL358334.3, WDR70, ABHD6, TRGJP1, TMEM266, PRPH, LINC02068, CMTM6, MTO1, IGSF6, AC007938.3, LINC01111, C5orf46, SAMD10, DNAJB6, LOC101928254, WAC, ENSG00000269321, ENSG00000235522, ANO8,
ENSG00000255517, ZNF431, EMC1, GPATCH11, SHLD3, ENSG00000272822, ENSG00000224854, Z97205.2, AC005306.1, IFNA2, HMGCL, GPR137, TRIO, ENSG00000283590, PIK3AP1, PAH, ENSG00000228711, ENSG00000237861, LHX9, ENSG00000254607, ENSG00000257146, FAM107B, LOC730668, AL139317.3, ENSG00000257576,
RNU6ATAC38P, SLC1A1, TRBV5-4, SYNE1, IGLV2-23, TYW1, SLC39A5, TPCN2, AC016526.4, MIR9-1HG, CWH43, MIR4669, ENSG00000279744, ENSG00000270598, ENSG00000176882, MCCC2, ENSG00000279033, AC004875.1, ENSG00000204818, HNRNPH3, ENSG00000213133, LOC122526780, JOSD1, TGM1, DAP3,
ENSG00000251535, ENSG00000249226, ZNF800, RNA5SP399, HAO1, AC074044.1, TBC1D12, HNRNPA3, ARHGEF10L, LINC02764, TFAP2A, LNCATV, ENSG00000249116, HEY2, AC011731.1, ENSG00000230271, ENSG00000230295, PLSCR1, H2AC13, AC008667.1, SAR1B, AC027682.6, ENSG00000213172, NIPAL2, MIR802,
ENSG00000253173, KLF10, GBE1, MIR1282, SNORA22B, HMGCR, ABTB1, ENSG00000235214, SLC15A1, ENSG00000244717, ENSG00000239203, AC018648.1, AC005096.1, AC087257.1, MGAT2, AC104653.2, LINC02201, ARMH1, ENSG00000254348, ENSG00000231120, DGCR6, AC009950.1, FAM219A, MIR1244-4, ENSG00000224476,
AGO4, AC023669.1, PRRT3, RDH10-AS1, TOR1AIP1, PHF1, KCNA2, ENSG00000215105, MESP2, TPSP2, HOXA1, LOC124900443, AC138028.3, AP001625.2, AL022315.1, SPATS1, PLA2G3, NEIL2, FAM222B, ENSG00000238049, ISOC1, OR51Q1, UNKL-AS1, SAMD5, AL132711.1,
AASDHPPT, ENSG00000250437, YAP1-DT, BLK, TCHP, RNY1, ENSG00000279798, APOL2, PARPBP, UCP2, CPEB1, LRRC39, FAM9B, RNA5SP304, CCS, RPL10AP2, GYG1, LOC105377603, STEAP4, DSG3, LOC124900535, AC027031.1, RPS13P1, SEMG1, ENSG00000228446,
ADIG, ENSG00000259121, RPL14, ALKBH3, SUPV3L1, ENSG00000280122, RN7SL30P, SLC22A8, KANSL1L, PDXDC2P, ENSG00000264066, MIS12, EPM2A-DT, CHCHD3, ENSG00000276706, FKBP5, ENSG00000254552, ENSG00000223621, ENSG00000255819, NOA1, FBXO15, GUCY2D, BLTP2, IFITM4P, KIF2C,
KYAT1, RNY4P24, RNU6-143P, PEX13, RPS8, BCL9, ENSG00000280022, SMIM23, C18orf54, AC022447.6, MAP2K4P1, CCDC144CP, SLC18B1, KRCC1, DUSP2, RDXP1, UBAC2, ZNF496, COX5BP8, TMEM271, DEFA8P, LINC02963, IL1A, LBX2-AS1, ZNF140,
ENSG00000271853, AC007349.2, ENSG00000223117, PXYLP1, ZNF475, MIR2909, CSTF1, ZNF121, ENSG00000264589, DDO, OLR1, A4GNT, HSPA4, NPM1, AC005253.1, ENSG00000225871, ATP12A, RPSA, INSM2, AF131216.4, LOC101928516, TRDJ1, FCER2, ENSG00000203363, SP3,
C11orf52, RNU6-173P, ETNK1, RPL5, LOC107986837, LYNX1, H2AZ2, TRBV24OR9-2, AC108673.3, ENSG00000279447, ENSG00000215388, PRRG4, ENSG00000179967, GRAMD2B, TRIM68, ENSG00000240652, RPS6P11, IRGQ, ACTL8, EIF3F, LINC00659, CRIPT, TP53TG5, SCGB1D2, ENSG00000235151,
ENSG00000258814, ZNF649, ZNF695, ENSG00000234061, WNT10A, ESRP1, SLC5A2, LGALS13, CLUH, ENSG00000259457, CACNG8, TNFSF15, SLC39A11, PRKCB, FOSL2, ENSG00000203706, GATA1, SLC35D4, PKD1P3, RNA5SP146, ENSG00000277948, AL049539.1, ADAMTS13, NPY, PQBP1,
ENSG00000222744, MAX-AS1, LRCOL1, SIGLEC1, ENSG00000250482, CFAP46, DYNLL2, HSPB2-C11orf52, AC023946.1, ENSG00000267799, SEMA3A, ENSG00000063587, WNT4, ARID4B, ENSG00000232788, MTMR6, AC104066.3, RNU6-242P, ADH1A, ENSG00000270316, CD6, SRBD1, AC058791.1, AL390294.1, RNU2-32P,
SMO, MORC2-AS1, ENSG00000279758, RNU6-542P, ENSG00000261067, DR1, MACF1, GEMIN2, SYT7, SAMD9, C19orf73, ENSG00000255121, ENSG00000283440, C1orf159, CCDC80, LINC01140, AP4B1, DENND6B, CDCA5, AC104785.1, AL132796.2, EYA4, MTLN, LINC01630, AL512791.1,
MIR208A, ENSG00000229785, AC074050.2, AKAP2, CAPS2, RALBP1, GLTPD2, FEZF1, GDA, ENSG00000226670, SLC26A2, RPL12, DMRT1, AC005746.1, ZNF35, ABL1, LINC01348, ENSG00000267519, ERMN, ENSG00000255726, ENSG00000259053, RAD51AP1, MRPS23, AC133065.1, TLCD3A,
SEC14L1, ENSG00000226967, HAO2-IT1, ENSG00000229473, SH2D5, ZDHHC22, NEK9, TOX, ENSG00000253047, ENSG00000250256, TOMM70, ENSG00000276958, AP000997.2, LMF1-AS1, LOC105379829, AC002551.1, PID1, TMEM179, RNU6-270P, ENPP7P4, C1orf50-AS1, TTC39A, OSCAR, WDR86-AS1, ENSG00000251161,
PTGER3, GOLGA7B, AGK-DT, AL078581.3, SNX3P1X, ENSG00000260018, COG8, AC027514.1, ACAD11, HLA-DOA, GOLGA6L2, SPAG8, PDIA4, MRPL23, ENSG00000233902, HK2, CLN6, METTL17, AL442071.1, TM7SF3, MORC3, TNFSF18, ACTMAP, RNU6-104P, ENSG00000235888,
CENPX, NQO2-AS1, FAM117A, AP002907.1, ENSG00000258592, ENSG00000279742, AC002511.1, ZNF423, SORBS1, AC138512.1, LINC01890, ENSG00000234494, SYF2, ATG13, PGBD4, LOC100506869, IQGAP2-AS1, LINC03021, RPL21P99, BDH1, SNHG35, RN7SKP92, SNTG1, DSCC1, ARHGAP6,
ENSG00000270500, LINC01928, KCNK4-CATSPERZ, ZNF573, AC096992.2, ENSG00000234261, FAM117B, DNAAF1, AL133520.1, CMPK1P2, CFAP99, GZF1, AC008763.1, ENSG00000235020, AC245187.2, DPY19L2P3, CPSF1P2, TMEM268, LINC02209, AC073333.1, KLHDC3, RN7SKP76, AMPD1, LHX1-DT, KCNN3,
IFITM2, KLC1, FAHD1, EPB42, PRDM15, LOC124909496, ZNF593, NR4A2, SEZ6L2, LOC105372738, ENSG00000253639, ENSG00000272927, ENSG00000267552, IMP3, CYRIA, LOC105376805, ENSG00000280560, TEC, AL590560.2, CD79B, AC139491.3, SAP25, ENSG00000244239, TUNAR, PAK6-AS1,
EPHX2, GREP1, RAB13, ENSG00000205056, NMTRQ-TTG12-1, ENSG00000233737, AIG1, ENSG00000273269, PAX9, AC060234.3, SOX30, FYTTD1, AC007029.1, MIR4422HG, ENSG00000266978, CEMP1, NXPE3, SMIM32, WTAP, AHDC1, WASHC4, LOC112268411, NDUFA8P1, GK5, TMED6,
PCNX3, AC090115.1, ENTREP3, DOCK10, TIPARP, LHFPL1, OR8H2, RNU6-1213P, AC012555.2, AL358176.4, CBLC, RPH3A, LOC100130331, AC010542.4, RPL26P3, ARF6, PCDHB7, TCF3, UNC119B, NIM1K, LOC124906340, AC013546.1, TSEN2, DUSP12, ENSG00000231770,
POMZP3, GPR143, HMGN1P33, RXFP1, TRBV6-1, TRAPPC1, ZFY, ENSG00000145835, F7, MIR3142HG, NANOS1, ENSG00000279708, ENSG00000250025, PSMF1, ENSG00000226864, ENSG00000256356, ENSG00000261199, ANKRD6, TBL2, ENSG00000278395, ENSG00000242634, RETREG3, ENSG00000237054, RN7SL582P, CLK3,
LINC02482, CYP4F33P, AL355306.2, STARD9, ENSG00000213228, RN7SL683P, KLF2-DT, ENSG00000187534, ENSG00000235616, EEF1DP7, RN7SL384P, ARPP21, MT-TW, AL138963.4, CHMP7, SLC14A1, SRSF8CP, IL17RE, UCP1, RPS17P13, YTHDC1, ENSG00000256763, RN7SL351P, MTA2, MXI1,
ENSG00000258692, RPS19P5, GABARAP, ZNF195, CCNI2, PPP2R5C, MIR7850, AC243585.2, ENSG00000277981, PLEKHB2, LINC02766, CFAP36, UBE3A, RORC, INSYN2A, GALNT11, ENSG00000271264, NDUFB7, RPL6P6, CCPG1, AF181450.1, ACTA2, PTPRT-DT, CCDC86P2, TFPT,
AFF4, C1GALT1C1, ELOVL3, TRAPPC9, BEND5, LINC02908, PDGFA-DT, CLEC7A, GLB1L3, INCENP, NIN, PENK, FGF1, SNRPBP1, AC109309.1, S100A7P1, SULT4A1, LOC104613533, ENSG00000237169, ENSG00000266120, NFIB-AS1, SFXN4, BPIFA3, MORN3, GPR162,
DNAJA1, LINC01665, COL5A1, AC005823.2, WIPF3, STRA8, IGLV2-14, MFSD2B, ENSG00000265907, DYNLL1, LSM5, ENSG00000216781, LINC02804, CD276, CLEC4A, ADH4, LOC645967, ENSG00000235043, PALM3, QRFP, KRT18P16, LY75-CD302, MBNL1, ARHGEF10, PGD,
AL451137.2, HLA-G, ENSG00000249768, NCBP3, EIF2D, ENSG00000264907, CACNA1D, MRPL15, SPTSSB, ENSG00000276067, ENSG00000248590, IL9, TSPYL5, HIPK1, SNORD11, ZFAND5, KRTAP1-1, ENSG00000266899, CCNT1, RNU7-186P, SLC25A20, LOC124902964, FZD10-AS1, CHST14, LOC107985792,
USH1G, CELSR1, ABCF2, DENND3-AS1, ZBTB25, RTL3, ENSG00000254733, TAS2R62P, POMGNT2, ENSG00000267858, TNNT2, LINC02314, GRPEL1, ZBTB7A, ANKRD44, ENSG00000227078, ENSG00000283316, NAA11, OLFM4, GRIN2D, TOR2A, IGLV3-32, ENSG00000266575, ENSG00000258130, AACSP1,
TBC1D23, ENSG00000265574, LNCOG, MIR4520-2, MIR142HG, TGFA-IT1, SLC41A3-AS1, ENSG00000278499, ASTILCS, HRAT17, DDX39B, AC015819.1, AC021739.2, SNORD70, ENSG00000236017, DHX37, EEF1GP6, IQCF3, SNORA38B, HMGB1P17, HAPLN3, SKAP2, ENSG00000236086, CCDC179, ZNF347,
CDC20B, LINC02931, AC025187.1, ZDHHC23, ENSG00000235911, AC027237.4, PCGF3-AS1, ENSG00000272917, FZD5, TOR3A, RN7SL705P, RNY4P18, PIGO, CCDC146-AS1, SMOC2, TIPIN, TMEM9, ABLIM1, LYPLA2, MSLNL, NCR2, ENSG00000278388, UQCR10, MIR215, HSPA1A,
PPP2CA, RALY, RPL11, ABCC6P2, AL356124.2, DDR2, MEX3B, EVPL, HOXC11, ENSG00000258477, AC008761.1, MUCL1, AC011410.1, CYP7B1, YWHAQP5, NDC80, SAC3D1, ZNF487, MAP3K4-AS1, AL590227.1, CCNH, AZGP1, YPEL1, ENSG00000125514, ENSG00000270132,
AP1B1, ENSG00000259347, C10orf113, MPZL3, ZNF385D-AS2, AC123912.1, AL596188.1, ITGA3, LINC01082, CAND1, FUZ, ENSG00000253784, EVL, SCRIB, PCK2, RNU6ATAC34P, SEPTIN7P6, TALDO1, TMEM78, MIR1260B, YBX1, ADGRG1, ENSG00000257275, MIR4437, SCRN2,
ENSG00000240513, ENSG00000255050, RNPS1, RPL23P8, ENSG00000226803, LINC01426, AC090365.1, ENSG00000266356, TP53INP2, ENSG00000232882, MIR3934, EIF3D, RNU6-771P, AURKBP1, PRICKLE2, SEC16A, CHST5, ENSG00000246100, KIF18B, AL138995.1, HFM1, ENSG00000235121, RPL21P120, AC096588.1, DNAI4,
LINC01010, AC074286.1, TRBV23OR9-2, TJAP1, ENSG00000280161, ENSG00000231471, XRN1, MTIF3, H1-10, CCNB1, ZNF607, RN7SL612P, SLC17A5, LOC124904917, RIMS2, POLE4P1, MIR483, ARHGAP4, TBCB, HECTD3, ERVW-1, TRBV5-5, FBN1-DT, RNU6-211P, VRK2,
AP001596.1, KAT5, ENSG00000224043, TOR1AIP2, ST3GAL5, AC005746.3, MTDHP5, ENTPD3, AL049836.1, SERPINB9, ENSG00000201308, ENSG00000220949, PGPEP1, NID1, LOC124900424, AC016556.1, MIR200C, RN7SL2, TMEM212, ENSG00000250982, GNL3, PSMG3-AS1, AC119427.1, ENSG00000219149, ENSG00000258623,
AL513314.2, AC010542.2, AC083809.1, TIMM21, AL122035.2, EXOC3L2, RHPN1-AS1, HTATIP2, TTK, LINC01285, ENSG00000220157, UTP15, ZIM2, ENSG00000238290, ENSG00000261232, LINC01743, AL137802.1, CRYM, ENSG00000279411, RNU6-520P, SERPINH1, RPL31P5, DCAF6, TRIOBP, PHF11,
NPC2, EIF4A3, SLC7A14, ENSG00000279602, ENSG00000214465, ENSG00000268614, SLC7A2, USP12, TMF1, MPP1, AL590666.3, SETD2, ENSG00000250030, ENSG00000233832, POM121C, ENSG00000224365, ENSG00000253468, NPSR1, USP3-AS1, TTC13, AC104984.3, SFTA2, ENSG00000223586, SLFNL1-AS1, MIR6499,
EDIL3-DT, AC074011.1, ENSG00000250331, F13A1, EFNA3, ENSG00000253683, TMEM41B, TMEM121, TRAPPC13, RNU6-100P, TNPO2, ENSG00000254199, ENSG00000233644, ENSG00000236741, KRT18P37, ZNF518A, SPATS2, AC026271.3, TGFBRAP1, ENSG00000265758, AC011676.4, HSPA5, MIR924HG, LOC100421868, NR3C1,
GRAMD1B, AQP3, ACKR1, SLC25A38, LPP-AS2, C9orf43, TARID, REEP2, PPARGC1A, PLIN4, ZNF428, USP42, BTN2A3P, AC023115.1, ENSG00000264189, DGCR8, SARDH, AL356019.1, AL355314.1, CFHR1, ENSG00000254114, MIR3166, LHFPL5, RNU6-481P, ENSG00000227604,
RNU6-494P, GAPDHP53, MARS2, AL135910.1, AJ003147.2, ENSG00000258566, AC010654.1, ENSG00000272407, AC107375.1, ENSG00000257379, SMPD1, FLCN, ENSG00000064489, ENSG00000279705, RNU1-8P, PHF8, KISS1R, TREX2, RNA5SP395, RFESD, AL133330.1, ADPRM, PRKAA2, MAP3K12, MIR6074,
RPL34P13, SUN1, SEPTIN4-AS1, CCDC13, HERPUD2, CCT4, COL4A2-AS2, ENSG00000235510, ENSG00000258017, FYCO1, PTS, ENSG00000271064, RNF38, RALGAPA2, FOXN3, WRN, ENSG00000229294, LOC93429, LINC02912, RMP24, CDRT15P3, SNHG19, COQ6, LOC124900333, ILK,
ENSG00000255104, RDH10, ENSG00000233827, NUCB2, ENSG00000272645, TMEM198B, SLC39A1, ENSG00000215878, TRIM6-TRIM34, CHRNA7, TOP2A, ENSG00000249112, SLIRP-OT1, AKAP12, PLAAT5, APCDD1L, LINC02355, ENSG00000245059, CEBPA, ENSG00000258402, GDI1, RPS15AP32, SRSF11, AC073896.5, ENSG00000236352,
KCNQ3, IPO9, BCYRN1, ENSG00000223595, ENSG00000204183, ENSG00000279921, SLC25A45, SNTA1, SULT6B1, RNF103-CHMP3, GNAL, NIFK, RN7SL82P, KIF20A, AC136475.4, FKTN-AS1, AL133245.1, ABI3, TARS2, ACOT11, HERC4, AC022679.2, CBX5, IL36R, RETREG2,
CDH3-AS1, NUDT19P5, RNU4-22P, SPART, LINC01919, ENSG00000213209, PHEX-AS1, GPT2, PCLAF, VTRNA1-3, NUCB1-AS1, SPATA32, LINC01392, KANK4, DLAT, VPS26B, RESP18, RNVU1-1, CACNA2D1, ENSG00000223012, GTSE1-DT, CDK2AP2, AC018716.1, LOC124902940, ENSG00000230201,
ENSG00000244879, RPAIN, ENSG00000283149, ALDH1L2, ANKRD20A18P, MRPL47, MIR3194, ENSG00000231243, FAM99B, ENSG00000251333, ENSG00000218749, ENSG00000280394, ENSG00000234832, MPDU1, TTC5, LOC105372295, MAG, LINC02950, ENSG00000253258, FAM47E, NET1, MIR4530, SCARNA13, ENSG00000228551, AC079098.1,
PSMD6, MIR548A2, ENSG00000226968, DYNC1I2, BRWD1P3, PSEN1, SELENOP, NCAM2, TBR1, KCNS1, FHIP2B, LAMP1, ENSG00000267321, AC097634.2, CTSA, H1-5, AC009686.2, PGM5P2, AL451042.1, AMIGO2, IQSEC3P3, KIF19, Z94721.1, AC021818.1, MRPL43,
GRB7, BBS2, AC010761.6, OPHN1, AC087672.1, AC137630.2, AC004944.1, NDRG1, C3orf36, PDCD2L, GXYLT1P7, AC087273.1, INAFM2, VIM, RPL36A-HNRNPH2, AL357500.1, CFAP418, LOC124900471, SPAG9, HOXB9, AC022167.2, RNU6-951P, ZFHX4-AS1, ENSG00000236862, SPECC1P2,
AC009154.2, RNF138, RTP2, AC005537.1, MT-ATP8, SLC10A3, ENSG00000234816, MCCC1, SVIL-AS1, ENSG00000253438, EDARADD, ANPEP, LHX4, ALDH6A1, SAXO2, ACSM2A, MTND5P34, RNU6-507P, LINC00971, SLC18A2, SRSF5, PPP4R2, SREK1, EXOSC7, FIGLA,
TOMM20P2, ENSG00000240695, RFPL3S, ENSG00000235734, ZNF384, ZBTB22, NOMO1, AL157392.5, RN7SL14P, RNU6-1206P, FAM111A-DT, GOLGA2P1, VWA7, AP002336.1, ENSG00000232118, LINC02823, ENSG00000273734, NPPA, CA7, AC064805.1, SMDT1, ENSG00000228036, ENSG00000271793, ENSG00000255054, RN7SL616P,
ENSG00000241146, RPS6KB2, GUCA1A, AC244100.4, AC005229.4, FHL1, AL358937.1, SWT1, PPM1K-DT, CPSF7, AL109914.1, ENSG00000276805, ENSG00000235500, ENSG00000254080, ENSG00000267395, SLCO1B1, RN7SL432P, ENSG00000272921, TNKS, SSTR2, ENSG00000249820, RNU6-46P, MIPEPP3, AC012676.1, CYB5R3,
UTP18, AC073046.1, ENSG00000258752, LEPROTL1, ENSG00000224510, FOXG1, AC124784.1, LINC00850, EIF2AP3, SIRLNT, ENSG00000228506, CENPP, RNA5SP282, ZCCHC24, LRRC9, AC004706.1, ENSG00000267145, ENSG00000280400, AC009154.1, HNF1A, NAT16, LMO7-AS1, AL359378.1, DPM2, OSMR,
MIR4637, AC079310.1, CASP1, TCIM, SPNS3, COL6A1, APPBP2, AC104532.2, ENSG00000232943, MIR1915HG, ENSG00000224758, GGT5, LOC729654, MMP16, BMI1, AC093283.1, AC127496.6, HMG20B, LOC105369306, FCGR1A, PAQR5-DT, ENSG00000237317, OR5BA1P, ENSG00000224110, FLYWCH1-AS1,
ZNF184, ENSG00000279963, ENSG00000240132, ENSG00000229303, DCAF8, LINC01281, CROT, AC023078.1, ENSG00000224535, ENSG00000232654, ENSG00000277599, ENSG00000233383, INSC, SLC6A1, IGHV1OR21-1, LINC00547, MIR4787, XPOTP1, MS4A4E, TMED4, ENSG00000254105, RN7SL385P, VAPB, LGR4, AC093871.1,
RNA5SP44, ENSG00000283057, LCK, LARP1, MIR516A2, BABAM2, ENSG00000233872, ALG2, ZNF638, LOC105371887, HOXA4, STXBP6, CYREN, AC091182.2, HSP90AB1, VN1R83P, AL121578.3, ZNF879, KANTR, RIMS1, CFAP144, AC092119.2, POLM, LRP8, ENSG00000217824,
COL4A2, LINC02348, LRP11, PCNT, MRPL58, ENSG00000249079, ENSG00000260774, ZMYND15, MRLN, AL109954.1, SLC16A9, SLC32A1, GIMAP5, DTX1, MICALL2, ENSG00000260924, SNORA3C, ENSG00000279040, MRFAP1L2, PCDH1, EXTL3, MIR548H3, PCYT1B, LINC02577, RFXANK,
CD302, ENSG00000248423, UQCC6, ENSG00000235036, HMCES, ENSG00000236698, MAN1C1, LOC105374655, XPO7, ZBTB26, SPMAP2, ATXN2, MIR367, CASP5, AC246785.3, ENSG00000254255, OPA3, LINC02679, SMAD2, PCSK6, ZNF660, AC129492.2, ENSG00000243402, MIR4654, AL157400.3,
RIOK1, ENSG00000232736, SATB2-AS1, MFSD1, AC135166.1, OSBPL1A, FAM194C, EFNA1, RAB18, ENSG00000243453, ZNF22, PNRC2, ENSG00000278236, FAM222A, SEC14L5, MUC3A, ABCC10, MR1, MYOD1, ARPC5L, ENSG00000259054, AC080013.5, AL583810.3, HMGB3P16, BUD13,
ENSG00000224086, AC006441.3, FRMD4A, ENSG00000259784, MIR3928, MIR4292, CYP4F22, TRIM31-AS1, NME4, PNPLA4, ENSG00000168630, PEX19, ZNF185, NOLC1, SAMD3, AL078581.4, AC093732.2, RNA5SP80, RPL36AL, AC008991.1, RNA5SP109, VPS26BP1, ENSG00000274541, NLRP3, SP140,
SLC25A4, LNX2, INKA2-AS1, OR7E46P, LINC00972, ENSG00000253879, BOLA1, ZCCHC2, ENSG00000276058, LOC390332, PAPOLB, LOC124904613, MCHR2-AS1, BET1L, ZBTB20, FAM216B, CARMIL1, CCDC12, NLRP8, ARHGEF19, TBC1D24, STAG3L4, SERPINA12, AC107241.1, AC068234.3,
SYNE3, GPR39, STARD7, RAB5A, SENP6, ENSG00000234115, RABAC1, ADAMTS5, REEP1, ADAMTS7P3, TRAJ31, ENSG00000267333, ESPL1, AC007100.1, SH3TC1, ENSG00000244313, ENSG00000251586, MIR138-2, GPR17, BICC1, ENSG00000255422, RNU7-169P, AC112219.1, SMAD3-AS1, ENSG00000271335,
RN7SKP210, HPSE, KRT79, HSD17B4, ZNF524, DIS3L-AS1, LZTS1-AS1, ENSG00000277142, SERHL, ATP6V0A2, AC079584.2, RPL26P28, MIR623, TPST2P1, HNRNPM, IKZF5, RN7SKP116, CBX3, RN7SL25P, IL13, ENSG00000275939, NKD1, AL096814.1, ENSG00000251433, RN7SL49P,
ENSG00000236519, MIR203B, ZNF8-DT, ZNF253, AL355472.3, PPIAP17, ENSG00000271370, XYLT1, AC114730.1, PSMB8, ENSG00000225026, HMGXB3, CASP9, Z82243.1, FOXL2, ZNF585A, RELL2, GNB4, GRIPAP1, PTPN23, AC006058.3, ZFR2, ENSG00000228283, POLE3, GCNT3,
ENSG00000279768, MISP3, MYO16, TFPI, AL139280.1, SGTB, ENSG00000233695, SNORD35B, RNU6-387P, OR5C1, SDHAP1, APC, ENSG00000229886, SLC6A8, SRRM2-AS1, VWA8, GRIK5, CLN8-AS1, ENSG00000259546, RN7SL741P, MBD1, FAM174B, PFKFB3-AS1, RIPK4, GAB3,
TBC1D3P2, UQCRQ, ASPRV1, ENSG00000248334, ENSG00000214559, EIF4A1, AP5S1, TMEM263-DT, BMP2K-DT, NAV2-AS3, FGF12, MTNR1B, FBXW12, TRO, DCAF12, SLC37A4, ENSG00000262099, ENSG00000222210, ZNF420, ERG28, POLR2F-AS1, TXNL1, GATB, XPO1, LINC02833,
RPL13AP21, MTNAP1P1, ABCC4, TNFRSF13C, USP5, RN7SKP143, RNASEH1P2, ENSG00000233170, ENSG00000226036, ZNF277-AS1, SLC35F6, RPL31P21, ZSCAN18, ENSG00000282975, SDHAF4, FAM227A, GPLD1, ZNF724, ENSG00000251182, GFUS, LOC105375233, RPL9P25, TUBB8P6, AMER1, LINC00973,
IQGAP2, CCDC60, ZNF569, WIPI1, GAS2L3, LOC124902727, MREG, GABRB1, LOC124900363, MIR181A2, FZD1, ENSG00000264772, RNU6-53P, RN7SL748P, DCAF7, ANKRD53, AP000894.4, ZNF454, LARP4B, ENSG00000251445, INTS6L-AS1, AC120498.2, ENSG00000226783, RN7SL294P, ENSG00000232241,
ENSG00000253320, AC068397.1, DUX4L18, PCAT7, NAPEPLD, MYCL, LOC124904114, AC023389.1, NREPP1, AL512380.2, RPL14P1, ZNF44, RPL7AP26, ENSG00000271890, ENSG00000187988, TSNARE1, ENSG00000228799, LINC01066, GEMIN8, HDAC1P2, AC013356.3, RPL36, COPG2, RIC3, ANAPC13,
GLP2R, LINC01623, USP33, DYNLRB1, LIPC, SLEAR, ENSG00000257287, LINC03002, TRIM59-IFT80, AC011815.2, TMTC2, STK36, CLYBL-AS2, OR51F1, SLC35D2, ENSG00000283251, SNORD89, FAM167A, AP000350.6, RN7SKP256, LRRC38, SH3BGRL, AC003685.1, LOC101928093, ENSG00000235333,
LINC01718, ENSG00000283084, AC023347.1, AP005264.1, CCDC27, PILRB, CSNK1E, CFHR3, AL589935.1, ENSG00000237682, AMT, RALGPS2, DAP-DT, CCDC183, ZNNT1, PWWP2B, ENSG00000235108, CXorf38, RILP, LINC00320, MIR548AP, S1PR5, ZKSCAN7, CCER1, LARP4,
AC090774.2, RNU6-249P, HOXA13, CDC50B, RNU7-77P, LGMN, ZNF485, SNORD15A, RXFP4, USP15, NFE2L3, HDAC7, P4HA1, TMCC1-DT, POSTN, AC092435.3, RP1, SEC31B, ENSG00000250620, AC090692.1, ENSG00000233352, RN7SL553P, ENSG00000214975, AC009159.2, LOC102723305,
ENSG00000197214, ENSG00000230899, C4orf46, ECM1P2, ENSG00000261326, TAPBP, CHL1-AS1, RN7SL469P, AC093072.1, RPL23A, ISL1-DT, AC010768.2, RPL21P129, SMYD4, RNU6-1340P, ENSG00000220831, RNU6-826P, RNA5SP452, ENSG00000226239, SSBP3-AS1, ENSG00000280157, AL157400.5, UBA6-DT, LOC101929470, EHD4-AS1,
GPX7, RPL7P12, ENSG00000227638, CHRM1-AS1, TENT5C-DT, GALNT15, LOC102723413, P3H2, BOC, CHST3, C11orf16, PAX7, NBR2, ZNF566-AS1, CHP1, AC011466.1, PSMA6, TMEM258, ENSG00000255663, STX6, ZNF774, ARID3A, ENSG00000180389, RPL7P11, ATP2B3,
ENSG00000248873, AJ009632.1, GIMAP8, TSPOAP1, PLXNA3, ZNF124, FP325332.1, ADAR, KRT19P2, ENSG00000233716, SNW1, LINC00174, ZNF436, SEMA6A-AS2, IRS1, AC022613.2, DFFA, NR2E3, GLT8D2, GRK1, CDH20, ERAP2, CDC25B, LOC107985876, ENSG00000238173,
PRKCD, RPS7P10, AL031289.1, CABYR, TYW3, RPL31P50, FUT3, SLC37A1, AL035427.1, RHEX, HYAL1, TMEM50B, INTS6-AS1, ENSG00000253434, RHOH, ENSG00000270876, RACGAP1, SOS2, GLCE, ENSG00000264834, ZFP30, SLCO4A1-AS1, ENSG00000236751, MTA1-DT, DNAAF19,
ENSG00000111850, ENSG00000258816, MIR589, BSN, LIMS1, ENSG00000278979, SAAL1, CCNY, PLCB3, RPL31P6, ENSG00000260549, ANKRD20A11P, AC078828.1, ZNF71, AL807752.5, ENSG00000276496, PIWIL4-AS1, KCNK1, LINC02863, ENSG00000279086, AL135787.1, ENSG00000280057, ENSG00000255910, ENSG00000205794, ENSG00000283269,
HSPA5P1, BARHL1, ENSG00000265818, ENSG00000234445, OR2AP1, AL162591.2, RPL10P15, SNORD54, SOD1, FKBP1B, AL627171.1, ARID1B, ENSG00000275875, ZNF410, ENSG00000225240, ENSG00000230191, DDX21, SLC6A16, TPPP3, RPL6P28, AC098828.2, FARS2-AS1, VN1R35P, TMEM272, HLA-C,
AC106871.1, AC099794.1, MSX2, WARS1, ITGB8, ZBTB9, ERCC5, FXYD6-FXYD2, ENSG00000279757, ENSG00000225674, ENSG00000237200, ZNF750, SLC1A2-AS1, RNU6-745P, NUPR1, SRRT, METTL5P1, RNU6-642P, SSBP3P5, ATP9B, AC008063.2, LMBRD2, RPL27P7, UGT1A12P, AC010976.1,
ENPP1, CES3, ENSG00000256206, ZNF517, CERS1, ZNF692, ENSG00000230284, ENSG00000248461, LINC02868, ATF7-NPFF, ENSG00000261618, PLCL2, SPIN2A, ENSG00000273712, ZNF625, PLXND1, ENSG00000213888, ENSG00000256843, AC124276.1, LYG2, BCRP2, ENSG00000226067, TRBV4-2, RPL27AP2, TXNDC2,
HDLBP, H3C8, TRBV7-3, ENSG00000248585, TMEM171, DENND6A, TFCP2, ENSG00000279916, ENSG00000257896, RPL31P24, ENSG00000227072, MRPS18B, C3orf18, ZNF780A, FAT1, ENSG00000274892, ENSG00000276670, PAIP1P1, KRTAP5-6, ENSG00000259238, FPR2, ENSG00000224252, AL450992.1, DKK2, RNU2-37P,
AC108676.1, UACA, ENSG00000255330, ENSG00000249330, ATP1A2, AC022007.1, RN7SKP3, HINT2, MRPS31, PHTF2, TRIM56, MIR6767, RPL30P1, QRSL1, KIF15, GABBR2, ERICH3-AS1, ENSG00000237141, DENR, LOC124903567, OLFML2B, HEMK2, FSIP2, UBA3, OTUD6B-AS1,
RNA5SP202, ENSG00000224067, AK6, AC244517.9, LINC02403, LINC01315, IFT25, RPL7P25, RN7SL145P, MIR3659HG, BICDL2, OOEPP2, SLC9A3-OT1, ENSG00000215317, CRHR1, ENSG00000279673, ENSG00000279412, NOL12, ZNF826P, ENSG00000148362, ENSG00000226273, LYVE1, BCO2, PPFIA2, LINC02683
